Organism: Gallus gallus
Source: Gene Ontology annotations
Aspect: molecular function
Evidence codes: IEA electronic annotation

Genes annotated directly (1):
- ALKBH1 (alkB homolog 1, histone H2A dioxygenase): enables, IEA

GO term: 2-oxoglutarate-dependent tRNA 5-methylcytidine formyltransferase activity
Catalysis of the reaction: 5-methylcytidine(34) in mitochondrial tRNA(Met) + 2 2-oxoglutarate + 2 O2 = 5-formylcytidine(34) in mitochondrial tRNA(Met) + 2 succinate + 2 CO2 + H2O.
Identifier: GO:0160290
Parent terms: is a 2-oxoglutarate-dependent dioxygenase activity; is a catalytic activity, acting on a tRNA
